MP_MYOCARDITIS
Mus musculus, MSigDB 2026.2.Mm, Mammalian Phenotype Ontology

inflammation of the heart walls

Exact source: MP:0001856

Members (13):
Mmp9, Ctla4, Clu, Bcl6, Tgfb1, Chd2, Ticam1, Nlrp1a, Dmd, Lpo, Trex1, Socs1, Apex1
